Organism: Homo sapiens
Source: MSigDB 2026.2.Hs, Human Phenotype Ontology

Members (6):
CCT3, FBN1, JKAMP, KDM5C, LMX1B, PMP22

Gene list: HP_TALIPES_CALCANEOVARUS
Talipes calcaneovarus. A congenital deformity characterized by a dorsiflexed, inverted, and adducted foot, i.e., a combination of talipes calcaneus and talipes varus. [https://orcid.org/0000-0002-0736-9199]
Exact source: HP:0008124
